Urinary Retention
Homo sapiens, Harmonizome dataset DisGeNET Gene-Phenotype Associations

Inability to completely empty the urinary bladder during the process of urination. (Human Phenotype Ontology, HP_0000016)

Link: https://www.disgenet.org/browser/0/1/0/C0080274
Set type: phenotype
Association: gene-phenotype associations curated from genetic association studies
Measurement: genetic association by data aggregation from genome-wide association and other genetic association studies

Genes (17):
ACTG2, ALDH18A1, BNC2, CACNA1S, COL7A1, EDN1, EEF1A2, GABRA3, HMBS, KCNJ18, NAB2, PRNP, SP110, STAT6, TGFB1, TMEM94, VANGL1
